Organism: Candida albicans SC5314
Source: Gene Ontology annotations
Aspect: biological process
Evidence codes: IBA biological aspect of ancestor

Genes annotated directly: involved in, IBA (4):
- CAALFM_C101150CA (tRNA methyltransferase)
- CAALFM_C602290CA (putative tRNA 4-demethylwyosine synthase)
- CAALFM_CR03160WA (tRNA methyltransferase)
- TRM12 (Trm12p)

GO term: wybutosine biosynthetic process
The chemical reactions and pathways resulting in the formation of wybutosine, 3H-imidazo[1,2-alpha]purine-7-butanoic acid, 4,9-dihydro- alpha-[(methoxycarbonyl)amino]- 4,6-dimethyl-9-oxo- 3-beta-D-ribofuranosyl methyl ester, a modified nucleoside found in some tRNA molecules.
Identifier: GO:0031591
Synonyms: yW biosynthesis; yW biosynthetic process
Parent terms: is a tRNA modification; is a glycosyl compound biosynthetic process
